nucleoside diphosphate kinase activity
Pseudomonas aeruginosa PAO1, Gene Ontology annotations

Catalysis of the reaction: ATP + nucleoside diphosphate = ADP + nucleoside triphosphate.

Identifier: GO:0004550
Synonyms: nucleoside-diphosphate kinase activity
Parent terms: is a phosphotransferase activity, phosphate group as acceptor; is a nucleobase-containing compound kinase activity
Aspect: molecular function
Evidence codes: IBA biological aspect of ancestor; IDA direct assay; IEA electronic annotation

Genes annotated directly (4):
- adk (adenylate kinase): enables, IBA
- ndk (nucleoside diphosphate kinase): enables, IDA PMID:8809750; IEA; IBA
- sucC (succinyl-CoA ligase subunit beta): enables, IDA PMID:10671455
- sucD (succinyl-CoA ligase subunit alpha): enables, IDA PMID:10671455
